Organism: Sus scrofa
Source: Gene Ontology annotations
Aspect: biological process
Evidence codes: IBA biological aspect of ancestor; IEA electronic annotation

Genes annotated directly (1):
- ADPRH (ADP-ribosylarginine hydrolase): involved in, IEA; IBA

Genes annotated directly: involved in, IEA (4):
ADPRHL1, MACROD1, MACROD2, OARD1

Further genes annotated to more specific terms (1):
- ADPRS (ADP-ribosylserine hydrolase)

GO term: protein de-ADP-ribosylation
The process of removing one or more ADP-ribose residues from a protein.
Identifier: GO:0051725
Synonyms: poly(ADP-ribose) removal from protein; protein amino acid de-ADP-ribosylation; protein poly(ADP-ribose) catabolic process; protein poly(ADP-ribose) catabolism; protein poly(ADP-ribose) degradation; protein poly(ADP-ribose) hydrolysis
Parent terms: is a protein modification process
Child terms with annotated genes: peptidyl-serine ADP-deribosylation (1); peptidyl-glutamate ADP-deribosylation (3)
